Gene list: Carcinoma, Transitional Cell
Species: Homo sapiens
Database: Harmonizome dataset CTD Gene-Disease Associations
Link: http://ctdbase.org/detail.go?type=disease&acc=MESH:D002295
Set type: disease
Association: gene-disease associations by manual literature curation
Measurement: association by literature curation

Genes (421):
HRAS, CHD6, IGFBP3, PLAU, ESPL1, ESR2, CDKN1A, KMT2C, STAG2, EP300, KDM6A, DAPK1, TACC3, AMBP, KMT2A, PTGS2, APAF1, ARID1A, CREBBP, VDR, TNF, TP53, CCND1, NCOR1, IFNA2,
GPX1, HRH2, CSF3, FGFR3, PARP1, ABCB1, CASP3, JUN, ABCC1, ERBB2, BAX, VEGFA, IL6, IL1B, EGR1, BCL2, MAPK14, SOD2, MYC, CCL2, CXCL8, MDM2, GSTP1, RELA, AKT1,
MAPK1, CYP1A2, CASP9, BCL2L1, CCNB1, MAPK3, CASP8, TOP2A, MAPK8, ABCG2, STAT3, TNFSF10, CYP3A4, FOS, NFKB1, HMOX1, GADD45A, CDKN1B, DDIT3, NFKBIA, TGFB1, CDK2, VCAM1, EGFR, MGMT,
CYP1A1, CDK1, RPS6KB1, FAS, ALB, CAT, POR, BIRC5, NQO1, BCL2L11, BIRC2, EDNRB, HSPA5, BRCA1, ABCC2, AURKA, RB1, SGK1, H2AX, F3, TYMP, GSTM1, SERPINE1, XIAP, IGF1R,
MMP9, SQSTM1, TNFRSF10B, SPP1, TYMS, IFNG, BIRC3, CYP3A5, IL4, HSPA8, TGFB2, HSPA1B, G0S2, BAK1, CYCS, BAD, AREG, CLU, FGF2, E2F1, FASLG, CREG1, MCL1, ATF4, CEBPB,
CD44, CFD, MMP3, IGF1, IL10, CASP2, RAMP1, IL33R, BBC3, THBS1, TXNRD1, HSD17B4, CSF2, ATF3, IER3, MAP2K1, LMCD1, SERPINB2, CCN2, GPX3, G6PD, ABCC3, MAOA, STAT1, XDH,
CTNNB1, ATG7, ALDH1A1, MPO, BIK, IDH2, FHL1, DNAJB1, RASSF1, CDH1, HSPB1, ICAM1, IL1R1, PRC1, NR3C1, SFN, ABCC4, TFAP2A, CA12, BIN1, E2F3, RBM17, RAF1, LDHA, HSPD1,
EPHX1, CASP6, SPHK1, STC2, RAD51, STMN1, MTOR, TAT, CAPN2, SORBS1, ID3, SKP2, APEX1, PCNA, SPON1, TERT, PPARG, SLC2A1, NUSAP1, CYP2C9, CFLAR, CDC42, GFRA1, RRM2, MSH2,
KRT8, PLAT, PPP1R15A, ANKRD1, ACKR3, SLC22A5, CXCL5, UNG, SOCS3, CXCL1, IKBKB, NR1I2, TIMP1, ALDOA, LCN2, CTSB, CASP7, S100P, NOS2, ID2, NRP1, GPT, CAV1, LMNA, CD14,
HSPA1A, INHBA, FOSL1, TAGLN, CCNE1, HSP90AA1, BID, OAT, PTGS1, ECI1, PRKCD, MAPK9, TPM1, COL1A1, GSR, EGF, FDFT1, CCNA2, GADD45G, S100A9, RACGAP1, TAP1, CYP2D6, MT1A, LGALS3,
PIK3R1, KPNA2, CCL20, FN1, CALR, TGFBR2, FCGR2B, MSH6, RGS4, GLRX, BNIP3, VWF, PLA2G4A, TNFAIP3, NEDD9, OGG1, FAM171A1, HIF1A, SNX10, EPCAM, S100A8, STIP1, LTBP1, EPO, BCL6,
IL1A, KRT18, ADM, HDAC4, MKI67, IL2, TOP1, SOD1, TGFA, CDKN2A, RUNX3, CCL5, MMP1, NLRP3, PON1, GDF15, RAB11FIP1, IRS1, EIF1, CDA, GSK3B, SAT1, SIGMAR1, MGST1, MOK,
GSTO1, TP53I11, LEP, PMP22, CXCL2, YWHAQ, RBPMS, MAP3K6, SRGN, TRIM2, MAP2K6, IL1RN, LTF, PDPK1, EIF4EBP1, FST, BGN, NFE2L2, KAZN, PIGA, NUPR1, VLDLR, ODC1, NOS3, TPD52,
ZFP36L2, TNC, QKI, GHR, CALD1, FMO2, PLAUR, TUBA4A, HGF, IGFBP7, HCLS1, ZNF552, CHEK1, PDE4B, GSTA1, BTG1, BUB3, CXCL10, PMAIP1, AHCY, ISG20, SRM, DDIT4, IFRD1, CITED2,
ITPR1, POLB, FABP4, MCAM, DPYD, SIVA1, HMGA2, CCL3, HSPE1, CXCL12, ATR, MAPKAPK2, PSAP, GEM, AXL, AHCYL1, MFGE8, SERPINE2, TFPI, F2, CTH, CTSL, LTBP2, KDM4B, BMP2,
ABCB4, GCLC, XRCC5, ARHGDIA, XPA, NR4A1, DHFR, AVP, CDC37, CCAR1, ZMIZ1, PDK4, IRF1, ATF5, SLC3A2, LIG1, MT2A, KLF6, CENPA, TRIB1, DUSP3, PRNP, SPARC, BDNF, CES2,
PTPN13, WNT11, PELO, ALCAM, HSPA4L, WNT5A, HBEGF, DUSP4, WNT4, SRC, RPA3, EDN1, PTX3, SDC1, HSPH1, CD40LG, CAPN1, UPK1B, MAP3K12, TJP3, RGS2
